Organism: Homo sapiens
Source: MSigDB 2026.2.Hs, GO molecular function

Members (16):
- CPE (carboxypeptidase E)
- NLGN3 (neuroligin 3)
- SYTL3 (synaptotagmin like 3)
- CA10 (carbonic anhydrase 10 (inactive))
- NLGN2 (neuroligin 2)
- NLGN1 (neuroligin 1)
- CA11 (carbonic anhydrase 11 (inactive))
- CASK (calcium/calmodulin dependent serine protein kinase)
- SYTL4 (synaptotagmin like 4)
- CLSTN3 (calsyntenin 3)
- LRRTM2 (leucine rich repeat transmembrane neuronal 2)
- NLGN4X (neuroligin 4 X-linked)
- SYTL1 (synaptotagmin like 1)
- NLGN4Y (neuroligin 4 Y-linked)
- SYTL5 (synaptotagmin like 5)
- SYTL2 (synaptotagmin like 2)

Gene list: GOMF_NEUREXIN_FAMILY_PROTEIN_BINDING
neurexin family protein binding
Exact source: GO:0042043
